sphingosine-1-phosphate receptor signaling pathway
Homo sapiens, miEAA, miRPathDB GO Biological process mature

microRNAs (1):
- hsa-miR-148a-3p
